# ataxia-oculomotor apraxia 3

Organism: Rattus norvegicus
Source: Alliance of Genome Resources disease annotations
Evidence codes: IEA electronic annotation

An autosomal recessive cerebellar ataxia that is characterized by poor coordination and balance (ataxia) that worsen over time and that has material basis in homozygous mutation in the PIK3R5 gene on chromosome 17p13.

Associated genes (1):
- Pik3r5 (phosphoinositide-3-kinase, regulatory subunit 5): implicated via orthology, IEA based on PIK3R5 (Hsa)

Identifier: DOID:0060557
Synonyms: AOA3; ataxia with oculomotor apraxia type 3; PIK3R5-RELATED CONDITION
Parent terms: is a autosomal recessive cerebellar ataxia; is a apraxia; is a ataxia telangiectasia; is a Hereditary Eye Diseases
